Organism: Mus musculus (genes given as human orthologs)
Source: Harmonizome dataset MPO Gene-Phenotype Associations
Set type: phenotype
Association: gene-phenotype associations from phenotyping studies of knockout mice
Measurement: association by various assays depending on phenotype

Genes (35):
- ACVR2B (activin A receptor type 2B)
- ANKS6 (ankyrin repeat and sterile alpha motif domain containing 6)
- ATMIN (ATM interactor)
- B9D1 (B9 domain containing 1)
- BICC1 (BicC family RNA binding protein 1)
- CCDC39 (coiled-coil domain 39 molecular ruler complex subunit)
- CFC1 (cryptic, EGF-CFC family member 1)
- CIROZ (ciliated left-right organizer protein containing ZP-N domains)
- CITED2 (Cbp/p300 interacting transactivator with ED-rich tail 2)
- DAW1 (dynein assembly factor with WD repeats 1)
- DNAAF2 (dynein axonemal assembly factor 2)
- DNAAF3 (dynein axonemal assembly factor 3)
- DNAAF4 (dynein axonemal assembly factor 4)
- DNAH11 (dynein axonemal heavy chain 11)
- DNAH5 (dynein axonemal heavy chain 5)
- DNAI1 (dynein axonemal intermediate chain 1)
- DRC1 (dynein regulatory complex subunit 1)
- FGF10 (fibroblast growth factor 10)
- FOXJ1 (forkhead box J1)
- GDF1 (growth differentiation factor 1)
- INVS (inversin)
- LEFTY2 (left-right determination factor 2)
- MEGF8 (multiple EGF like domains 8)
- MGRN1 (mahogunin ring finger 1)
- MKS1 (MKS transition zone complex subunit 1)
- ODAD2 (outer dynein arm docking complex subunit 2)
- ODAD3 (outer dynein arm docking complex subunit 3)
- PCSK5 (proprotein convertase subtilisin/kexin type 5)
- PCSK6 (proprotein convertase subtilisin/kexin type 6)
- PITX2 (paired like homeodomain 2)
- PKD1L1 (polycystin 1 like 1, transient receptor potential channel interacting)
- PKD2 (polycystin 2, transient receptor potential cation channel)
- RFX3 (regulatory factor X3)
- RPGRIP1L (RPGRIP1 like)
- ZIC3 (Zic family zinc finger 3)

Gene list: dextrocardia
Link: http://www.informatics.jax.org/searches/Phat.cgi?id=MP:0000644
